lipoprotein catabolic process
Danio rerio, Gene Ontology annotations

The chemical reactions and pathways resulting in the breakdown of any conjugated, water-soluble protein in which the covalently attached nonprotein group consists of a lipid or lipids.

Identifier: GO:0042159
Synonyms: lipoprotein breakdown; lipoprotein catabolism; lipoprotein degradation
Parent terms: is a protein catabolic process; is a lipoprotein metabolic process
Child terms with annotated genes: protein depalmitoleylation (3)
Aspect: biological process
Evidence codes: IBA biological aspect of ancestor; IMP mutant phenotype

Genes annotated directly (1):
- apoc2 (apolipoprotein C2): acts upstream of or within, IMP PMID:22581286 | involved in, IBA

Further genes annotated to more specific terms (3):
- notum1b (notum, palmitoleoyl-protein carboxylesterase b)
- notum1a (notum, palmitoleoyl-protein carboxylesterase a)
- notum2 (notum pectinacetylesterase 2)
